neuron differentiation (GO:0030182)
Mus musculus, miEAA, GO Annotations indirect mature

microRNAs (313):
mmu-let-7a-5p, mmu-let-7b-5p, mmu-let-7c-5p, mmu-let-7d-5p, mmu-let-7e-5p, mmu-let-7f-5p, mmu-let-7g-5p, mmu-let-7i-5p, mmu-miR-105, mmu-miR-106a-5p, mmu-miR-106b-5p, mmu-miR-10a-5p, mmu-miR-10b-5p, mmu-miR-1187, mmu-miR-1192, mmu-miR-1195, mmu-miR-1198-5p, mmu-miR-1199-5p, mmu-miR-122-5p, mmu-miR-124-3p, mmu-miR-124-5p, mmu-miR-1247-5p, mmu-miR-1264-3p, mmu-miR-126a-3p, mmu-miR-126a-5p,
mmu-miR-128-3p, mmu-miR-129-1-3p, mmu-miR-129-2-3p, mmu-miR-129-5p, mmu-miR-1298-5p, mmu-miR-130a-3p, mmu-miR-130b-3p, mmu-miR-132-3p, mmu-miR-133a-3p, mmu-miR-133a-5p, mmu-miR-134-5p, mmu-miR-135a-5p, mmu-miR-136-5p, mmu-miR-137-3p, mmu-miR-138-5p, mmu-miR-139-5p, mmu-miR-140-5p, mmu-miR-141-3p, mmu-miR-142a-5p, mmu-miR-145a-5p, mmu-miR-146a-3p, mmu-miR-146a-5p, mmu-miR-146b-5p, mmu-miR-148a-3p, mmu-miR-149-5p,
mmu-miR-150-5p, mmu-miR-154-5p, mmu-miR-155-5p, mmu-miR-15a-5p, mmu-miR-16-5p, mmu-miR-17-5p, mmu-miR-181a-5p, mmu-miR-181b-5p, mmu-miR-181d-5p, mmu-miR-182-3p, mmu-miR-185-5p, mmu-miR-186-5p, mmu-miR-1894-5p, mmu-miR-1895, mmu-miR-1896, mmu-miR-1897-5p, mmu-miR-18a-5p, mmu-miR-1901, mmu-miR-1903, mmu-miR-1905, mmu-miR-190a-5p, mmu-miR-1912-3p, mmu-miR-1929-5p, mmu-miR-1936, mmu-miR-1941-3p,
mmu-miR-1943-5p, mmu-miR-1946a, mmu-miR-1946b, mmu-miR-1955-5p, mmu-miR-1958, mmu-miR-195a-5p, mmu-miR-1961, mmu-miR-1967, mmu-miR-1983, mmu-miR-199a-3p, mmu-miR-199b-3p, mmu-miR-19a-3p, mmu-miR-19b-3p, mmu-miR-1a-3p, mmu-miR-1b-5p, mmu-miR-200a-3p, mmu-miR-200b-3p, mmu-miR-200c-3p, mmu-miR-203-5p, mmu-miR-204-5p, mmu-miR-206-3p, mmu-miR-208a-3p, mmu-miR-208b-3p, mmu-miR-20a-5p, mmu-miR-20b-5p,
mmu-miR-210-3p, mmu-miR-211-5p, mmu-miR-214-3p, mmu-miR-2183, mmu-miR-219a-5p, mmu-miR-21a-5p, mmu-miR-22-3p, mmu-miR-221-3p, mmu-miR-223-3p, mmu-miR-224-5p, mmu-miR-23a-3p, mmu-miR-23b-3p, mmu-miR-24-3p, mmu-miR-25-3p, mmu-miR-26a-5p, mmu-miR-27a-3p, mmu-miR-27b-3p, mmu-miR-2861, mmu-miR-290a-5p, mmu-miR-291a-3p, mmu-miR-291b-3p, mmu-miR-292a-5p, mmu-miR-294-3p, mmu-miR-294-5p, mmu-miR-295-3p,
mmu-miR-295-5p, mmu-miR-297a-5p, mmu-miR-297b-3p, mmu-miR-297b-5p, mmu-miR-297c-5p, mmu-miR-298-5p, mmu-miR-29a-3p, mmu-miR-29b-3p, mmu-miR-29c-3p, mmu-miR-301a-3p, mmu-miR-301b-3p, mmu-miR-302a-3p, mmu-miR-302b-3p, mmu-miR-302d-3p, mmu-miR-3057-5p, mmu-miR-3058-5p, mmu-miR-3059-5p, mmu-miR-3064-5p, mmu-miR-3065-5p, mmu-miR-3071-5p, mmu-miR-3072-3p, mmu-miR-3082-3p, mmu-miR-3082-5p, mmu-miR-3084-3p, mmu-miR-3085-3p,
mmu-miR-3086-3p, mmu-miR-3089-5p, mmu-miR-3097-3p, mmu-miR-3097-5p, mmu-miR-30c-5p, mmu-miR-30e-5p, mmu-miR-3110-5p, mmu-miR-32-5p, mmu-miR-324-3p, mmu-miR-325-3p, mmu-miR-327, mmu-miR-329-3p, mmu-miR-331-3p, mmu-miR-335-3p, mmu-miR-335-5p, mmu-miR-337-3p, mmu-miR-338-3p, mmu-miR-339-5p, mmu-miR-340-5p, mmu-miR-343, mmu-miR-344d-3p, mmu-miR-344e-3p, mmu-miR-344f-3p, mmu-miR-345-3p, mmu-miR-3470b,
mmu-miR-3472, mmu-miR-3473a, mmu-miR-3473c, mmu-miR-3473d, mmu-miR-34a-3p, mmu-miR-34a-5p, mmu-miR-34b-3p, mmu-miR-34b-5p, mmu-miR-34c-5p, mmu-miR-3572-3p, mmu-miR-362-3p, mmu-miR-362-5p, mmu-miR-363-3p, mmu-miR-363-5p, mmu-miR-365-3p, mmu-miR-367-3p, mmu-miR-369-3p, mmu-miR-370-3p, mmu-miR-374b-5p, mmu-miR-375-3p, mmu-miR-376c-3p, mmu-miR-377-3p, mmu-miR-378a-3p, mmu-miR-380-3p, mmu-miR-3961,
mmu-miR-3963, mmu-miR-3966, mmu-miR-3971, mmu-miR-410-3p, mmu-miR-412-3p, mmu-miR-425-5p, mmu-miR-434-3p, mmu-miR-448-3p, mmu-miR-448-5p, mmu-miR-449a-5p, mmu-miR-449b, mmu-miR-449c-5p, mmu-miR-450b-5p, mmu-miR-452-5p, mmu-miR-455-3p, mmu-miR-466a-3p, mmu-miR-466a-5p, mmu-miR-466d-3p, mmu-miR-466d-5p, mmu-miR-466e-3p, mmu-miR-466e-5p, mmu-miR-466f, mmu-miR-466f-3p, mmu-miR-466i-3p, mmu-miR-466i-5p,
mmu-miR-466k, mmu-miR-466l-3p, mmu-miR-466l-5p, mmu-miR-466m-3p, mmu-miR-466n-3p, mmu-miR-466n-5p, mmu-miR-466o-3p, mmu-miR-466p-5p, mmu-miR-466q, mmu-miR-467f, mmu-miR-467g, mmu-miR-471-3p, mmu-miR-484, mmu-miR-488-3p, mmu-miR-490-3p, mmu-miR-494-3p, mmu-miR-495-3p, mmu-miR-499-5p, mmu-miR-501-5p, mmu-miR-503-5p, mmu-miR-509-5p, mmu-miR-5101, mmu-miR-5107-5p, mmu-miR-511-3p, mmu-miR-5113,
mmu-miR-5125, mmu-miR-5127, mmu-miR-5135, mmu-miR-532-3p, mmu-miR-539-5p, mmu-miR-541-5p, mmu-miR-544-5p, mmu-miR-546, mmu-miR-592-5p, mmu-miR-598-3p, mmu-miR-653-5p, mmu-miR-664-3p, mmu-miR-665-3p, mmu-miR-669a-3-3p, mmu-miR-669a-3p, mmu-miR-669b-5p, mmu-miR-669c-3p, mmu-miR-669f-3p, mmu-miR-669h-3p, mmu-miR-669i, mmu-miR-669j, mmu-miR-669k-3p, mmu-miR-669m-3p, mmu-miR-669n, mmu-miR-669o-3p,
mmu-miR-672-3p, mmu-miR-672-5p, mmu-miR-673-5p, mmu-miR-674-5p, mmu-miR-675-3p, mmu-miR-677-5p, mmu-miR-680, mmu-miR-681, mmu-miR-687, mmu-miR-690, mmu-miR-692, mmu-miR-694, mmu-miR-703, mmu-miR-706, mmu-miR-709, mmu-miR-712-5p, mmu-miR-717, mmu-miR-721, mmu-miR-743a-3p, mmu-miR-743b-3p, mmu-miR-758-3p, mmu-miR-759, mmu-miR-770-5p, mmu-miR-7a-5p, mmu-miR-7b-5p,
mmu-miR-804, mmu-miR-871-5p, mmu-miR-875-3p, mmu-miR-876-5p, mmu-miR-882, mmu-miR-883a-3p, mmu-miR-883a-5p, mmu-miR-883b-3p, mmu-miR-9-5p, mmu-miR-92a-3p, mmu-miR-92b-3p, mmu-miR-93-5p, mmu-miR-98-5p
